# acetylcholine receptor inhibitor activity

Organism: Danio rerio
Source: Gene Ontology annotations
Aspect: molecular function
Evidence codes: IBA biological aspect of ancestor

Binds to and stops, prevents or reduces the activity of an acetylcholine receptor.

Genes annotated directly (1):
- lypd6 (LY6/PLAUR domain containing 6): enables, IBA

Identifier: GO:0030550
Parent terms: is a signaling receptor inhibitor activity; is a acetylcholine receptor regulator activity
